# asparagine metabolic process (GO:0006528)

Organism: Caenorhabditis elegans
Source: WormEnrichr library GO Biological Process GeneRIF Predicted zscore
Set type: genes predicted for the term from their co-expression with genes already linked to it

Genes (200):
abch-1 abcx-1 aexr-1 arl-3 ast-1 B0361.9 bbs-2 bbs-4 bbs-5 bbs-8 bbs-9 bro-1 bus-17 bus-18 C03A3.1 C03C10.5 C06C3.4 C06E7.88 C11H1.7 C18D11.7 C23H5.11 C27A2.8 C29A12.6 C29F5.1 C35A5.11
C50B8.4 calf-1 cank-26 ceh-22 ceh-31 ceh-45 ceh-53 ces-1 che-13 che-2 clhm-1 cng-3 cpi-2 cutl-10 cutl-13 cutl-24 cutl-26 cutl-9 dbd-6 dct-14 dma-1 dmd-4 dsl-7 dyf-1 dyf-13
dyf-18 dylt-2 EGAP9.3 egl-1 ehn-3 eyg-1 F13E9.11 F21F12.2 F27D9.13 F30F8.5 F32D1.3 F33H2.8 F36H1.11 F36H5.10 F37C4.4 F38B6.3 F43G6.8 F46F11.7 F52B10.3 F53A3.1 F53F10.1 F53G12.4 F54E2.2 F55G1.1 F56B3.2
F57B9.1 F59B2.9 fbxa-137 fbxa-57 fbxb-77 fbxc-20 fkb-4 galt-1 glr-8 gtnt-50 hch-1 hhat-1 his-41 hlh-13 hlh-34 hog-1 hot-5 hot-6 ift-20 ifta-2 igcm-4 inpp-1 islo-1 jbts-14 K02E10.6
K07C11.10 K07E8.6 K09B3.1 K09F6.13 K11H12.11 K12G11.6 lgc-20 lgc-27 lim-7 lin-11 lntl-1 lpr-1 lpr-6 lron-8 M01H9.2 M03F4.6 mam-5 mks-2 mks-3 mks-6 mksr-1 mksr-2 nep-16 nhr-150 nhr-183
nhr-225 nhr-93 nipi-4 nphp-1 nspg-5 osm-12 osm-6 pigx-1 ptr-9 R01H2.8 R04E5.9 R06A10.1 R07E5.17 ric-19 rig-5 scpl-3 set-18 sfrp-1 sgca-1 sgcb-1 sgn-1 srm-1 srsy-1 stn-2 str-6
sup-9 swt-2 syd-9 T01D1.8 T04G9.4 T09F5.1 T26H5.8 tba-6 tbb-4 tbc-7 tbx-2 tctn-1 tmem-218 tmem-231 twf-2 ugt-59 unc-14 unc-24 unc-3 unc-42 unc-86 unc-98 ven-1 W04H10.5 WBGene00013099
xbx-1 Y102A11A.9 Y105E8A.34 Y110A2AL.4 Y116F11B.2 Y17D7C.6 Y22D7AL.6 Y23H5B.8 Y34D9A.8 Y40A1A.3 Y41D4B.6 Y47G6A.32 Y57G11C.22 Y71F9AR.2 Y71G12B.31 ZC168.2 ZC449.2 zchc-1A zig-8 ZK112.4 ZK1225.1 ZK792.7 ZK813.5 ZK822.1 zmp-5
